Disease: enterocele
Species: Danio rerio
Database: Alliance of Genome Resources disease annotations
Description: A prolapse of female genital organ that is characterized by the descent of a peritoneal sac containing small bowel into the rectovagnial space causing a bulge in the posterior vaginal wall.
Identifier: DOID:1283
Synonyms: hernia; hernias
Parent terms: is a prolapse of female genital organ; is a rectal disease; is a Anatomical Pathological Conditions
Child terms with annotated genes: meningocele (4); Encephalocele (13); Abdominal Hernia (10); Diaphragmatic Hernia (62)
Evidence codes: IEA electronic annotation

Associated genes (9):
- myod1 (myogenic differentiation 1): marker via orthology, IEA based on Myod1 (Rno)
- aldh18a1 (aldehyde dehydrogenase 18 family, member A1): implicated via orthology, IEA based on ALDH18A1 (Hsa)
- col1a1a (collagen, type I, alpha 1a): implicated via orthology, IEA based on Col1a1 (Rno)
- col1a1b (collagen, type I, alpha 1b): implicated via orthology, IEA based on Col1a1 (Rno)
- nkx2-1 (NK2 homeobox 1): marker via orthology, IEA based on Nkx2-1 (Rno)
- rxrab (retinoid x receptor, alpha b): marker via orthology, IEA based on Rxra (Rno)
- rxraa (retinoid X receptor, alpha a): marker via orthology, IEA based on Rxra (Rno)
- tgfb1a (transforming growth factor, beta 1a): marker via orthology, IEA based on Tgfb1 (Rno)
- pax3a (paired box 3a): marker via orthology, IEA based on Pax3 (Rno)

Further genes annotated to more specific terms (86):
add1, agtr2, aldh1a2, alx4a, alx4b, atp7a, bmp4, cbl, cc2d2a, cep290, dlb, dlc, elna, ep300a, ep300b, frem1a, frem1b, gata4, gata6, hmgn2, htr2aa, htr2ab, igf1, igf1ra, igf1rb,
igf2a, igf2b, igfbp3, igfbp5a, kif14, kif7, kita, lcn15, lrp1aa, lrp1ab, lrp2a, lrp2b, mks1, msx2a, msx2b, myrf, ndst1a, ndst1b, nos2a, nos2b, notch3, nr2f2, nup107, nup133, osgep,
pdgfra, pitx2, pls3, ptgdsa, ptgdsb.2, ptger1a, ptger1b, ptger1c, ptgir, rpgrip1l, sftpba, slc6a4a, slit2, slit3, sod1, sod2, sox7, tmem107, tmem107l, tmem216, tmem67, tnfa, tp53rk, tprkb, vangl1,
vegfaa, vegfab, wdr4, wdr73, wt1a, wt1b, yrdc, zbtb16a, zfpm2a, zfpm2b, zgc:153704
